Phenotype: decreased circulating interleukin-6 level
Species: Mus musculus
Database: Mouse Genome Informatics, Mammalian Phenotype annotations of single-gene genotypes
Description: reduction in the amount in the blood of a cytokine that stimulates the growth and differentiation of B-cells and is also a growth factor for hybridomas and plasmacytomas, and is produced by many different cells including T-cells, monocytes and fibroblasts
Identifier: MP:0008597
Synonyms: decreased circulating B cell stimulatory factor-2 level; decreased circulating B-cell differentiation factor level; decreased circulating B-cell differentiation factor-2 level; decreased circulating B-cell stimulatory factor 2 level; decreased circulating B-cell stimulatory factor-2 level; decreased circulating BSF-2 level
Parent terms: is a abnormal circulating interleukin-6 level; is a decreased circulating interleukin level

Genes whose perturbation gives this phenotype (60):
- Nmu (neuromedin U): Nmu<tm1Sjab>/Nmu<tm1Sjab> PMID:19070594
- Arid5a (AT-rich interaction domain 5A): Arid5a<tm1Rnis>/Arid5a<tm1Rnis> PMID:23676272
- Enpp2 (ectonucleotide pyrophosphatase/phosphodiesterase 2): Enpp2<tm1Lex>/Enpp2<+>
- Msmp (microseminoprotein, prostate associated): Msmp<em1Jzx>/Msmp<em1Jzx> PMID:31813573
- Siglec1 (sialic acid binding Ig-like lectin 1, sialoadhesin): Siglec1<tm1Croc>/Siglec1<tm1Croc> PMID:22851711; Siglec1<tm2.1Croc>/Siglec1<tm2.1Croc> PMID:22851711
- Irak2 (interleukin-1 receptor-associated kinase 2): Irak2<tm1Jth>/Irak2<tm1Jth> PMID:19224918
- Zc3h7ait: Zc3h7ait<em1Caox>/Zc3h7ait<em1Caox> PMID:31036902
- F3 (coagulation factor III, tissue factor): F3<tm1.1Dwr>/F3<tm1.1Dwr> PMID:15215187
- Usp20 (ubiquitin specific peptidase 20): Usp20<em1Dalin>/Usp20<em1Dalin> PMID:30814308
- Il1r1 (interleukin 1 receptor, type I): Il1r1<tm1Imx>/Il1r1<tm1Imx> PMID:9317135; Il1r1<tm1Roml>/Il1r1<tm1Roml> PMID:9278338; Il1r1<tm1Imx>/Il1r1<tm1Imx> PMID:11994477
- Foxn1 (forkhead box N1): Foxn1<nu>/Foxn1<nu> PMID:9820556
- Ptgs2os (prostaglandin-endoperoxide synthase 2, opposite strand): Ptgs2os<tm1Scrp>/Ptgs2os<tm1Scrp> PMID:35365562
- Irak4 (interleukin-1 receptor-associated kinase 4): Irak4<tm1Yeh>/Irak4<tm1Yeh> PMID:11923871; Irak4<tm1Lix>/Irak4<tm1Lix> PMID:17470642
- Cd14 (CD14 antigen): Cd14<tm1Smg>/Cd14<tm1Smg> PMID:8612135
- Irf5 (interferon regulatory factor 5): Irf5<tm1Ttg>/Irf5<tm1Ttg> PMID:15665823
- Sgms1 (sphingomyelin synthase 1): Sgms1<tm1Jia>/Sgms1<tm1Jia> PMID:22580896
- Zdhhc11 (zinc finger, DHHC domain containing 11): Zdhhc11<tm1.1(KOMP)Vlcg>/Zdhhc11<tm1.1(KOMP)Vlcg> PMID:34490261
- Cd19 (CD19 antigen): Cd19<tm1Tft>/Cd19<tm1Tft> PMID:18467694
- Sting1 (stimulator of interferon response cGAMP interactor 1): Sting1<tm1Camb>/Sting1<tm1Camb> PMID:21813776
- Nfkbib (nuclear factor of kappa light polypeptide gene enhancer in B cells inhibitor, beta): Nfkbib<tm1Bal>/Nfkbib<tm1Bal> PMID:20740013
- Zcchc3 (zinc finger, CCHC domain containing 3): Zcchc3<em1Hbsh>/Zcchc3<em1Hbsh> PMID:30135424
- Pglyrp2 (peptidoglycan recognition protein 2): Pglyrp2<tm1Lky>/Pglyrp2<tm1Lky> PMID:15340057
- Unc93b1 (unc-93 homolog B1, TLR signaling regulator): Unc93b1<tm1(KOMP)Vlcg>/Unc93b1<tm1(KOMP)Vlcg> PMID:24778236
- Txndc2 (thioredoxin domain containing 2 (spermatozoa)): Txndc2<tm1Lex>/Txndc2<tm1Lex>
- Retnlb (resistin like beta): Retnlb<tm1Lex>/Retnlb<tm1Lex> PMID:27397737
- Hectd3 (HECT domain E3 ubiquitin protein ligase 3): Hectd3<tm1Lex>/Hectd3<tm1Lex> PMID:29920190
- Ifi35 (interferon-induced protein 35): Ifi35<em1Hhl>/Ifi35<em1Hhl> PMID:29038465
- C3 (complement component 3): C3<tm1Crr>/C3<tm1Crr> PMID:19620784
- C5ar1 (complement component 5a receptor 1): C5ar1<tm1Cge>/C5ar1<tm1Cge> PMID:20709903
- Prkab1 (protein kinase, AMP-activated, beta 1 non-catalytic subunit): Prkab1<tm1Eihl>/Prkab1<tm1Eihl> PMID:19892703
- Pilrb1 (paired immunoglobin-like type 2 receptor beta 1): Pilrb1<tm1Pgh>/Pilrb1<tm1Pgh> PMID:20065029
- fpw: fpw/fpw PMID:19513787
- Bbs12 (Bardet-Biedl syndrome 12): Bbs12<tm1.1Vmar>/Bbs12<tm1.1Vmar> PMID:22958920
- AW112010 (expressed sequence AW112010): AW112010<em2Flv>/AW112010<em2Flv> PMID:30542152
- Tollip (toll interacting protein): Tollip<tm1Kbns>/Tollip<tm1Kbns> PMID:16428431
- Tlr4 (toll-like receptor 4): Tlr4<tm1Aki>/Tlr4<tm1Aki> PMID:18423196
- Slc15a4 (solute carrier family 15, member 4): Slc15a4<tm1Tkyo>/Slc15a4<tm1Tkyo> PMID:21277849
- Klhdc10 (kelch domain containing 10): Klhdc10<tm1Hijo>/Klhdc10<tm1Hijo> PMID:27631783
- Lrrc19 (leucine rich repeat containing 19): Lrrc19<tm1Ryag>/Lrrc19<tm1Ryag> PMID:25026888
- Zdhhc1 (zinc finger, DHHC domain containing 1): Zdhhc1<tm1Yyiw>/Zdhhc1<tm1Yyiw> PMID:25299331
- Myd88 (myeloid differentiation primary response gene 88): Myd88<tm1Hlz>/Myd88<tm1Hlz> PMID:22586041
- Nmi (N-myc (and STAT) interactor): Nmi<em1Hhl>/Nmi<em1Hhl> PMID:29038465
- Ifi204 (interferon activated gene 204): Ifi204<tm1.1Cjul>/Ifi204<tm1.1Cjul> PMID:29472103
- Tradd (TNFRSF1A-associated via death domain): Tradd<tm1.1Mak>/Tradd<tm1.1Mak> PMID:18719121
- Mavs (mitochondrial antiviral signaling protein): Mavs<tm1Aki>/Mavs<tm1Aki> PMID:16785313; Mavs<tm1Aki>/Mavs<tm1Aki> PMID:18178804
- Tnf (tumor necrosis factor): Tnf<tm1Sek>/Tnf<tm1Sek> PMID:9426403
- Serpine1 (serine (or cysteine) peptidase inhibitor, clade E, member 1): Serpine1<tm1Mlg>/Serpine1<tm1Mlg> PMID:15869599
- Spp1 (secreted phosphoprotein 1): Spp1<tm1Blh>/Spp1<tm1Blh> PMID:17823662
- Ifit2 (interferon-induced protein with tetratricopeptide repeats 2): Ifit2<tm1.1Ebsb>/Ifit2<tm1.1Ebsb> PMID:24014876
- Cxcl5 (C-X-C motif chemokine ligand 5): Cxcl5<tm1Gscw>/Cxcl5<tm1Gscw> PMID:20643340
- Tnfrsf1a (tumor necrosis factor receptor superfamily, member 1a): Tnfrsf1a<tm1Mak>/Tnfrsf1a<tm1Mak> PMID:18719121; Tnfrsf1a<tm2.1Rsie>/Tnfrsf1a<+> PMID:20457915; Tnfrsf1a<tm2.1Rsie>/Tnfrsf1a<tm2.1Rsie> PMID:20457915; 5 more
- Trim41 (tripartite motif-containing 41): Trim41<tm1Caox>/Trim41<tm1Caox> PMID:33640899
- C3ar1 (complement component 3a receptor 1): C3ar1<tm1Cge>/C3ar1<tm1Cge> PMID:20709903
- Ticam1 (TIR domain containing adaptor molecule 1): Ticam1<tm1Aki>/Ticam1<tm1Aki> PMID:18423196; Ticam1<tm1Aki>/Ticam1<tm1Aki> PMID:18178804
- Hspb8 (heat shock protein family B (small) member 8): Hspb8<tm1.1Depr>/Hspb8<tm1.1Depr> PMID:21747053
- Il18 (interleukin 18): Il18<tm1Khe>/Il18<tm1Khe> PMID:18573894
- Clic4 (chloride intracellular channel 4): Clic4<tm1.1Aidi>/Clic4<tm1.1Aidi> PMID:21469130
- Ager (advanced glycosylation end product-specific receptor): Ager<tm1.1Arnd>/Ager<tm1.1Arnd> PMID:16403440
- Peli1 (pellino 1): Peli1<tm1Tigm>/Peli1<tm1Tigm> PMID:19734906
- Ctsc (cathepsin C): Ctsc<tm1Ley>/Ctsc<tm1Ley> PMID:18292580
